# KARPAS-299

Organism: Homo sapiens
Source: Harmonizome dataset COSMIC Cell Line Gene Mutation Profiles
Set type: cell line
Association: gene-cell line associations by mutation of gene in cell line
Measurement: gene mutation by data aggregation

Genes (277):
ABCB1, ACOX2, ACTRT1, ADAMTS2, ADAMTSL2, ADCY1, ADD2, ADGRA1, ADGRG4, ADRA1A, ADRA2B, AGAP1, AGAP6, AGMO, AHCTF1, AIP, ANGPTL1, ANKRD36C, ANP32CP, AP3B2, ARHGEF11, ARSI, ATP5MF, B4GALNT3, BRICD5,
BRINP2, BTBD8, CA6, CABLES1, CACNA1D, CACNA1E, CACNB1, CADPS2, CAMK2B, CAMSAP1, CAPS, CARD11, CARMIL3, CASKIN1, CATSPERB, CCDC146, CCL27, CD36, CDH8, CDHR2, CDR1, CELSR1, CEP83, CHRNA7, CHRNA9,
CLEC18B, CNOT12, CNOT6L, CNTNAP2, CPLANE2, CPVL, CPXM2, CRYGN, CYP2R1, DDR1, DDX1, DDX23, DICER1, DISC1, DNAH10, DNAH11, DNAH3, DNAH6, DNAH7, DSG1, EIF2AK3, ELL2, ENTHD1, EPB41L4A, EPHB4,
ERCC3, ESRRG, EXTL1, FAM47C, FAT1, FAT4, FBN1, FCGBP, FCRLA, FCRLB, FERMT2, FGG, FIGN, FLG, FMN1, FMO4, FOXJ2, FOXRED2, FRA10AC1, FREM2, FSD2, FSIP1, GAB4, GALNT3, GCKR,
GFM1, GLI3, GOLGB1, GP5, GPBAR1, GPN1, GPRIN1, GREB1L, GRID2IP, GRM8, GRN, GSN, GTPBP2, GUCY1A1, HCLS1, HDAC9, HECTD1, HEG1, HFM1, HIVEP1, HTR7, HYDIN, IDO2, IFI44, IGSF11,
IL19, IL20RA, IMPACT, IPO7, ITGB2, ITGB6, JAKMIP2, JAKMIP3, KCNIP1, KCTD18, KDELR1, KIAA1671, KIF4B, KLHL13, KRT76, KRTAP10-3, LAPTM4B, LARGE1, LPA, LRRIQ1, LYNX1, LZTS3, MAGEC1, MCF2, MKI67,
MRGPRD, MRPL54, MTF1, MUC12, MUC16, MUC5AC, MUC5B, MUTYH, NACAD, NADSYN1, NALCN, NALF1, NCBP1, NDOR1, NEK10, NEXMIF, NLRP14, NOS1, NPY2R, NR4A1, NT5C, NUP214, NUTM2A, NUTM2D, NXPE4,
OCRL, ODAD1, OPRM1, OR10AD1, OR51B4, OR52J3, OR5D14, P3H3, PARL, PARP4, PCDHB10, PCDHB6, PCLO, PCNX1, PDZD4, PGR, PHF3, PHKA2, PHRF1, PKHD1L1, PLCB2, PNRC2, POLR3GL, POTEG, PPP1R21,
PRG3, PRMT2, PRPF4, PSME4, PTCH2, PTPRG, PWP2, PYGB, RANBP17, RECQL4, REG3A, RELN, RNF103, RNF17, RP1L1, RPS6KA2, SAMM50, SCAPER, SCGB1A1, SCIN, SCUBE3, SDK1, SECISBP2, SERHL2, SETD2,
SETDB1, SGO1, SLC15A5, SLC1A6, SLC24A4, SLC35F3, SLC39A6, SLC5A6, SLC6A13, SLCO1C1, SLFN5, SNED1, SPEN, SPTB, SRSF3, SYCN, SYNE2, SYT16, TCHH, TMEM131L, TMEM150C, TMEM64, TNC, TNR, TOP1,
TOP2A, TP53, TPD52L3, TRNAU1AP, TRPM1, TSPYL6, TTF2, TXNDC16, UBE2O, USP19, USP4, VIL1, VIRMA, VPS13D, WRN, ZBTB49, ZFHX4, ZMAT2, ZNF184, ZNF227, ZNF43, ZNF438, ZNF485, ZNF493, ZNF557,
ZNF606, ZNF721
